# B_gamma.a

Organism: Caenorhabditis elegans
Source: Alliance of Genome Resources curated wild-type expression

post-embryonic cell of pedigree B_gamma.a

Genes expressed here (1):
- ceh-13 (Homeobox protein ceh-13): (Nematoda Life Stage, in situ reporter) PMID:12812794

Identifier: WBbt:0007095
Parent terms: is a post-embryonic cell
